Compound: ISOCONAZOLE
Species: Homo sapiens
Database: DGIdb

Targets (5):
- BAZ2B (bromodomain adjacent to zinc finger domain 2B): DTC
- EHMT2 (euchromatic histone lysine methyltransferase 2): DTC
- GMNN (geminin DNA replication inhibitor): DTC
- IDH1 (isocitrate dehydrogenase (NADP(+)) 1): DTC
- PPARD (peroxisome proliferator activated receptor delta): DTC
